# Antennapedia complex (ANT-C)

Organism: Drosophila melanogaster
Source: FlyBase gene groups

Members (5):
- Antp (Antennapedia)
- Dfd (Deformed)
- lab (labial)
- pb (proboscipedia)
- Scr (Sex combs reduced)

Identifier: FBgg0000365
Parent terms: subgroup of Hox gene complex (HOX-C)
